Organism: Mus musculus
Source: MSigDB 2026.2.Mm, GO cellular component

Members (20):
Abca12 Abca3 Anxa7 Clip2 Ctsh Klk5 Klk7 Krtdap Lamp1 Lamp3 Napa Napsa Nsf Rab14 Rab7 Sftpb Sftpc Smpd1 Spink5 Tmem63b

Set: GOCC_LAMELLAR_BODY
lamellar body
Exact source: GO:0042599
